negative regulation of endoplasmic reticulum stress-induced intrinsic apoptotic signaling pathway (GO:1902236)
Rattus norvegicus, miEAA, GO Annotations indirect mature

microRNAs (2):
rno-let-7d-5p, rno-miR-98-5p
